Disease: intellectual developmental disorder with seizures and dysmorphic facies
Species: Caenorhabditis elegans
Database: Alliance of Genome Resources disease annotations
Description: An autosomal dominant intellectual developmental disorder characterized by mildly impaired intellectual development, learning difficulties, and early-onset seizures that are well controlled by medication that has material basis in heterozygous mutation in the UNC13A gene on chromosome 19p13.
Identifier: DOID:0061254
Parent terms: is a autosomal dominant intellectual developmental disorder
Evidence codes: IEA electronic annotation

Associated genes (1):
- unc-13 (Phorbol ester/diacylglycerol-binding protein unc-13;Protein kinase C): implicated via orthology, IEA based on UNC13A (Hsa)
